Organism: Homo sapiens
Source: Enrichr library Rummagene signatures
Set type: gene sets mined from supplementary tables of open-access papers
Resource: https://rummagene.com/

Labelled up (11):
CCN1 JUNB GADD45G DNAJB4 BCL6 SLC2A14 IL1B FOS SOCS3 LIF SLC2A3

Gene set: PMC8247203-12894 2021 856 MOESM1 ESM.docx-1-Up-regulated Genes Good Prognosis HR 1 Quadratic Down Genes 9
Study: PMC8247203
